Organism: Xenopus laevis
Source: Gene Ontology annotations
Aspect: molecular function
Evidence codes: ISS sequence or structural similarity

Genes annotated directly (1):
- slc17a7.S (solute carrier family 17 (vesicular glutamate transporter), member 7 S homeolog): enables, ISS

GO term: L-glutamate uniporter activity
Catalysis of the active transport of a L-glutamate across a membrane by a mechanism involving conformational change, where energy for active transport is derived from membrane potential if the solute is charged.
Identifier: GO:0140788
Parent terms: is a L-glutamate transmembrane transporter activity; is a membrane potential driven uniporter activity
